# H2R(WBbt:0004763)

Organism: Caenorhabditis elegans
Source: WormEnrichr library Anatomic Associations WormBase 2018
Set type: genes associated with an anatomical structure

Genes (9):
- cdh-3 (Cadherin-3)
- ceh-16 (Homeobox protein engrailed-like ceh-16)
- cye-1 (G1/S-specific cyclin-E)
- egl-18 (Putative transcription factor egl-18)
- lin-22 (Helix-loop-helix protein lin-22)
- lon-3 (Cuticle collagen lon-3)
- nhr-168 (Nuclear Hormone Receptor family)
- peb-1 (FLYWCH-type zinc finger-containing protein peb-1)
- rnt-1 (Runt-related transcription factor rnt-1)
